Gene list: PE(22:2(13Z,16Z)/22:5(4Z,7Z,10Z,13Z,16Z))
Species: Homo sapiens
Database: Harmonizome dataset HMDB Metabolites of Enzymes
Link: http://www.hmdb.ca/metabolites/HMDB09571
Set type: metabolite
Association: protein-metabolite associations by manual literature curation
Measurement: association by literature curation

Genes (42):
- ABHD4 (abhydrolase domain containing 4, N-acyl phospholipase B)
- ATP10A (ATPase phospholipid transporting 10A (putative))
- ATP10B (ATPase phospholipid transporting 10B (putative))
- ATP10D (ATPase phospholipid transporting 10D (putative))
- ATP11A (ATPase phospholipid transporting 11A)
- ATP11B (ATPase phospholipid transporting 11B (putative))
- ATP11C (ATPase phospholipid transporting 11C (ATP11C blood group))
- ATP8A1 (ATPase phospholipid transporting 8A1)
- ATP8A2 (ATPase phospholipid transporting 8A2)
- ATP8B1 (ATPase phospholipid transporting 8B1)
- ATP8B2 (ATPase phospholipid transporting 8B2)
- ATP8B3 (ATPase phospholipid transporting 8B3)
- ATP8B4 (ATPase phospholipid transporting 8B4 (putative))
- ATP9A (ATPase phospholipid transporting 9A)
- CEPT1 (choline/ethanolamine phosphotransferase 1)
- NAPEPLD (N-acyl phosphatidylethanolamine phospholipase D)
- PEBP1 (phosphatidylethanolamine binding protein 1)
- PEBP4 (phosphatidylethanolamine binding protein 4)
- PEMT (phosphatidylethanolamine N-methyltransferase)
- PISD (phosphatidylserine decarboxylase)
- PLA2G10 (phospholipase A2 group X)
- PLA2G12B (phospholipase A2 group XIIB)
- PLA2G1B (phospholipase A2 group IB)
- PLA2G2D (phospholipase A2 group IID)
- PLA2G2E (phospholipase A2 group IIE)
- PLA2G2F (phospholipase A2 group IIF)
- PLA2G3 (phospholipase A2 group III)
- PLA2G4A (phospholipase A2 group IVA)
- PLA2G4B (phospholipase A2 group IVB)
- PLA2G5 (phospholipase A2 group V)
- PLA2G6 (phospholipase A2 group VI)
- PLD1 (phospholipase D1)
- PLD2 (phospholipase D2)
- PLD3 (phospholipase D family member 3)
- PLD4 (phospholipase D family member 4)
- PLSCR1 (phospholipid scramblase 1)
- PLSCR2 (phospholipid scramblase 2)
- PLSCR3 (phospholipid scramblase 3)
- PLSCR4 (phospholipid scramblase 4)
- PLSCR5 (phospholipid scramblase family member 5)
- PLTP (phospholipid transfer protein)
- SELENOI (selenoprotein I)
